# VN1R1 IDG GPCR ARCHS4 coexpression

Organism: Homo sapiens
Source: Enrichr library ARCHS4 IDG Coexp
Set type: genes whose expression correlates most with the named gene across public RNA-seq samples
Resource: http://amp.pharm.mssm.edu/archs4

Genes (299):
ELP2, ADAMTSL3, MACROD2, GPC5, OR2AT4, OR6R2P, MAP3K15, PHB1P8, PDE6D, GLDCP1, CTD-2301A4.3, ZKSCAN1, CSNK1A1, TAF9B, OVCA2, AC008072.1, PDE1C, RP13-512J5.1, SLITRK3, HERC2P9, YWHAQP5, FASLG, CCDC144NL, ANKRD36C, ZNF37A,
ASB7, RP11-311B14.1, PARP4P2, HMGN1P10, RDH16, DRC12, NDUFA5P11, CRPPA, PCSK5, NOXRED1, SLAMF9, RP11-646I6.3, VGLL4, KRT40, ANKRD20A8P, SLC14A2, CTD-2179L22.1, MORN3, SEL1L2, VAV2, LCLAT1, RPL7P2, ZFP90, ABC7-42418200C9.1, KCNJ5,
AB019441.29, PCDHGA3, LGALS14, AZI2, MARK2P4, KCNH5, DDX10P1, FLRT1, DEFB108B, ROPN1B, SLC16A4, RASAL2, CLCN3P1, CEP95, RP11-175P13.3, RP11-708L7.9, UBN2, VPS53, SLC30A3, GNRHR2, ZNF333, MGAT4EP, PLA2G4E, ANXA2P1, GS1-165B14.2,
RP3-341D10.1, NDUFS4, AC125634.1, CCDC90B, LYARP1, AC091493.1, CEP20, ASB4, FNIP1, C12orf42, MIOS, OR7E66P, C2orf72, TEX9, TTC23L, SOX4, ATP6AP1L, COBL, RPL23AP3, ZDHHC11B, MOSPD2, IMPDH1P6, FAR2P3, GIGYF2, DNAJC16,
OLFM5P, RP13-401N8.3, SPIRE2, RP11-455G16.1, TMEM210, BIRC2, USP42, RPL22P18, GTF2IP11, CNTNAP3B, PATE4, SRGAP2C, HMGB4, EVC, COL20A1, MTND4P14, TMPRSS11GP, RGS12, S1PR2, HSPA8P9, NUDT22, OR8S1, EPN2, ZNF843, PPP2R3A,
RP11-15B24.5, ZNF583, AC010287.1, RP11-178D12.2, RBMXL1, DDX50P1, DCSTAMP, KCTD19, ASB3, EYA4, KIAA0408, GSTO2, HRH4, ANKRD30BP2, ARMCX5, ZNF699, METRN, ZIM3, CYB5R5, RPSAP21, ATP5F1AP10, RP11-294O2.1, RP11-40A7.2, AC126365.1, PPIAP2,
RPL23AP32, BMP8B, VN1R51P, OFD1P6Y, SPINK9, AADAT, PRDM15, RP11-729L2.2, PTK6, TMEM212, GK5, GYG2P1, MAGI2, RP11-462B18.3, SETSIP, TCP10L3, RP11-423F24.3, RP11-586K12.13, PCMTD2, AC104843.3, POLR2K, DPPA2P1, REXO1L1P, RP11-1016B18.1, RP11-2I17.1,
INTU, AP002962.1, C1orf21, CYCSP34, OFCC1, SRSF6, FCF1P7, OR7D2, CHRM5, ORC4, COX7A2P2, NME6, RP11-174O3.3, ZNF708, ZBTB21, RP11-321E2.2, GSTM2, RP11-460G11.2, GPBP1, REV3L, FTLP10, ZNF814, AC004076.9, TMEM116, CCDC163,
PKD1L2, AC073464.11, ZNF429, GJD4, CHIA, GSTCD, INSR, DNAJC24, SCN1A, PON2, RSPRY1, RPGRIP1, CTD-2501B8.1, ATP5F1AP1, PROX2, XKR6, PIGG, IGHVII-44-2D, DHFR2, AC007875.2, CH17-60O17.11, FGFR1, SUZ12P1, MLLT10P1, RSU1P2,
ZNF334, LUZP2, SLC35A1, CBLL1, ZNF716, RNF216, ZAN, RP11-268I9.1, ZNF200, OR9N1P, MTND5P16, AC009237.8, C2orf81, NDUFS5P1, HUNK, CHDH, TUBB8P1, COLEC10, RGSL1, NBPF15, MTCO3P11, TERB1, ZPBP2, THRB, HTRA4,
AL023875.1, HMGN2P27, GAPDHP39, MORC4, DPY19L4, OR2D3, MTMR9, PDK1, BCLAF3, CARMIL1, RP11-606P2.1, PRUNE1P1, CIMIP5, ADAM6, CTD-2521M24.13, RPS4XP21, ERFE, COG6, SATB2, PRSS46P, RP11-453N18.1, PRRT3, NHSL1, MFAP1P1, SLCO5A1,
RP4-682E18.1, CIMIP6, RP11-266K4.1, FITM2, ATP5MC2P3, STARD6, IAH1, PNLIPP1, UNC50, DOCK8-AS1, ASB10, RGPD5, CCDC122, STRN3, SNIP1, RP11-46A10.6, SLC71A3P, CTC-287O8.1, SPATA6L, STOML1, TMIE, FAM197Y8, ENTREP3, CYP7B1
